Organism: Homo sapiens
Source: Enrichr library Rummagene kinases
Set type: gene sets mined from supplementary tables of open-access papers
Resource: https://rummagene.com/

Genes (34):
CXCL2, CXCL3, MMP9, HCK, TLR2, CCR2, FPR1, TLR4, TLR6, IL1RN, C3AR1, CAMP, MYD88, CCR5, GPR84, CLEC4D, SELL, CD93, TLR8, CXCR2, CX3CR1, CCR1, IL1B, CD36, CD53,
CXCL1, PYHIN1, TLR5, TREM1, MNDA, PTGS2, ARG1, ELANE, TOLLIP

Set: PMC7037175-dmso-13-463.nxml--DM V CN DMPK
Study: PMC7037175
